GO term: membrane repolarization during cardiac muscle cell action potential
Species: Homo sapiens
Database: Gene Ontology annotations
Description: The process in which ions are transported across a membrane such that the cardiac muscle cell plasma membrane potential changes in the direction from the positive membrane potential at the peak of the action potential towards the negative resting potential.
Identifier: GO:0086013
Parent terms: is a membrane repolarization during action potential; is a cardiac muscle cell membrane repolarization; part of cardiac muscle cell action potential
Child terms with annotated genes: membrane repolarization during bundle of His cell action potential (1); membrane repolarization during SA node cell action potential (1); membrane repolarization during atrial cardiac muscle cell action potential (5); membrane repolarization during ventricular cardiac muscle cell action potential (13)
Aspect: biological process
Evidence codes: IBA biological aspect of ancestor; IC inferred by curator; IDA direct assay; IMP mutant phenotype; NAS non-traceable author statement; TAS traceable author statement

Genes annotated directly (10):
- YWHAE (tyrosine 3-monooxygenase/tryptophan 5-monooxygenase activation protein epsilon): involved in, IC PMID:11953308
- KCNQ1 (potassium voltage-gated channel subfamily Q member 1): involved in, TAS PMID:11299204; NAS PMID:31834838; IMP PMID:8528244
- KCND3 (potassium voltage-gated channel subfamily D member 3): involved in, TAS PMID:26016905
- ATP1B1 (ATPase Na+/K+ transporting subunit beta 1): involved in, IC PMID:19542013
- ATP1A1 (ATPase Na+/K+ transporting subunit alpha 1): involved in, IC PMID:19542013
- KCNE1 (potassium voltage-gated channel subfamily E regulatory subunit 1): involved in, IMP PMID:10400998; NAS PMID:31834838; IDA PMID:8900283
- KCNIP2 (potassium voltage-gated channel interacting protein 2): involved in, TAS PMID:26016905
- KCNH2 (potassium voltage-gated channel subfamily H member 2): involved in, IMP PMID:21536673; IBA
- KCNH6 (potassium voltage-gated channel subfamily H member 6): involved in, IBA
- KCNJ2 (potassium inwardly rectifying channel subfamily J member 2): involved in, IMP PMID:11371347; TAS PMID:20086079

Complexes and other annotated entities (2):
- KCNQ1-KCNE1 I(Ks) channel complex: involved in, NAS PMID:31834838
- Voltage-gated potassium channel complex variant 2: involved in, IMP PMID:25281747

Further genes annotated to more specific terms (11):
DLG1, KCNA5, KCNE2, KCNE3, KCNE4, KCNE5, KCNJ3, KCNJ5, KCNJ8, KCNN2, SCN2B
